Organism: Mus musculus
Source: miEAA, miRTarBase mature

microRNAs (4):
mmu-miR-5125, mmu-miR-495-3p, mmu-miR-1192, mmu-miR-3110-5p

microRNA set: Hykk
